# ETV7 (ETS variant transcription factor 7)

Organism: Homo sapiens
Source: ChEA3 tissue library, adipose
Content: genes co-expressed with the factor in samples of this tissue

Co-expressed genes (300):
VASP, HSF2BP, RPL28, PMF1-BGLAP, PLEKHA4, NT5C3AP1, APOBEC3H, TRAIP, RASAL1, AC002985.3, PRRG2, MPO, CATSPER3, C8G, RP11-169K16.8, RP5-874C20.8, DHX40P1, RNF183, WFDC9, CTD-2026G22.1, C6orf118, SPEM1, RP3-369A17.6, TSKS, PYDC1,
CANX, CDKN3, RIBC1, RPS16, TCN1, MAEL, YWHABP2, GABRD, MROH2B, YBX3, MTCL3, SH2D2A, KRT17P5, RP11-1365D11.1, EPX, MPP2, GAL3ST1, GFRA3, RBM11, LYLDT1, TMEM39B, ARPC4-TTLL3, CPSF4L, GMDS, LRRC56,
PSME1, CCNP, NLRP6, ART5, CHURC1-FNTB, ZIM2, SLC8A3, GYPA, LENG1, RHOC, AQP7P3, RBAK-RBAKDN, ZBTB49, FCN3, TBATA, VWA2, HAUS8, OIP5, TRPC3, CEACAM5, BATF, INMT-MINDY4, AC002310.11, EIF1, UBE2L6,
ABLIM2, ALDH3A1, CXCL13, PTPN5, LY75-CD302, GORASP2, PCGF2, ADAMDEC1, LIPT2, PPIB, AIRE, TLE6, LRRC23, AC074141.1, SNRPD2, ZNF622, SDCBP, CFAP20DC, THOC6, ATP6V0C, CFAP65, SH2D4B, APOC3, AC008074.1, EBF4,
TMIGD3, PKIG, S100A6, TFPT, SPMIP6, NSMCE1, DNTTIP1, PRCC, CFAP61, IL34, BST2, SMIM5, DHRS13, NAE1, TNNT3, RSPO2, CFAP57, STX4, SAAL1, CD177, PCSK4, USP39, SYS1-DBNDD2, SPAG4, ADM,
RHOA, ARHGEF19, S100A2, IGLV8-61, GTF3C6, CCNE2, LAMTOR2, MYH9, SSRP1, PRMT1, KIF17, PES1, CCDC47, BEX1, ZNF222, KRABD1, ELL3, P2RY2, DLGAP3, ZHX1-C8orf76, TOP1MT, RTN2, TP53, LYPD3, TAC1,
MAT2B, PSMC3IP, PIWIL4, MAGOH, TERF2, USP11, CCDC62, SKOR1, BCL2L12, SPAG7, POC1A, SWSAP1, CATSPER2P1, MTMR14, DCPS, LIN9, DRP2, SPA17, CCDC163, ZMAT2, SHLD1, FIP1L1, HYLS1, LOC102724594, TMEM59,
BUD31, CDC7, FUBP3, WNK3, CCDC15, PARD6A, ZDHHC1, MAP7D1, C2orf72, ABC12-47964100C23.1, KIF5A, TMEM25, PSRC1, PRPF4, AURKC, NYAP1, LAMC3, REEP4, SELENOS, RAP1A, MAPKAPK2, CTD-2583A14.10, ZNF576, NECTIN2, ZNF764,
RALBP1, ZNF833P, KRABD3, ZSWIM5, KHK, TDRD1, PRPH, SAFB, AK7, CDK20, SMAGP, IFI27, CHD4, ZFP69, CCDC120, TMEM51, GTF2F1, VRK1, ZFP37, ADGRF2P, TOE1, MRPL17, NRAP, DNAJC6, PRKCSH,
PAFAH1B3, NAALADL1, CCN1, RP11-343C2.11, UBE2M, DDRGK1, C21orf58, SGF29, SAE1, ATOX1, NT5M, CCDC61, ZSWIM4, OSMR, EPN1, CCDC136, GEM, MPHOSPH6, COPS6, RP11-762I7.5, SMARCA4, TMEM219, NCAPH2, MSANTD3-TMEFF1, CRACDL,
CCDC102A, FHL3, TTLL10, NOC4L, PEX11G, ZNF143, CACNA2D2, GGT5, ANP32B, CCDC9, ZNF670, TBC1D22B, SLC4A1AP, FXYD6-FXYD2, TYROBP, TG, DBN1, JPH1, EPHA2, CABYR, EXO1, INTS14, MST1R, SAXO4, TESC,
VIL1, EXOSC5, RAD23A, MCM6, SF3B2, GOLGA8K, SLC37A1, OVGP1, ZSCAN20, INTS9, DNAAF11, MDH1B, TMEM40, AC068533.7, NUBP1, WDR83, CDC45, WASHC3, PPP4C, PROSER2, PSORS1C1, SERPINF2, ALKAL2, RP11-578F21.6, SLC35D2
